Transcription factor: DPRX (divergent-paired related homeobox)
Species: Homo sapiens
Database: ChEA3 tissue library, liver
Content: genes co-expressed with the factor in samples of this tissue

Co-expressed genes (300):
RP11-459D20.1, ZSCAN4, MSS51, PRLHR, RP11-420K14.1, RP11-31H5.1, ANAPC4, RP1-152L7.8, MANF, MIA-RAB4B, CRELD1, PRSS54, TMEM50B, CRELD2, RP11-440D17.2, ATP5MGL, RP11-707O23.5, RPLP1P11, HSP90B1, AC006539.6, RP11-157L3.11, DNAJB11, LGI4, NLRP9, ZKSCAN8P2,
RP11-618M23.1, CXCL17, ZNF558, PDIA4, RP1-149A16.16, RP11-68I18.2, RPS26P45, OOSP2, NRDC, CTD-2183H9.3, CA5BP1, H2AZP5, RP11-346I3.2, TBC1D3K, GOT2P5, HSPA5, SAP18P3, TSPYL2, BSND, SPAM1, RP11-97O12.3, RTP1, LUZP6, RPF2P1, GAS2L1P2,
PLEKHH1, GGT3P, RP11-96F8.1, PDIA6, RP11-3B7.7, RP11-438E8.2, RFX6, MS4A18, SLC1A3, LCN9, TAS2R4, OFD1, CAPN12, KRT126P, HNRNPA1P27, PDIA3, GGTLC5P, RP11-442P12.2, DRAXINP1, PHB1P5, PRSS46P, RP1-267D11.1, HERPUD1, S100A13, PPP1R21,
HYOU1, FTH1P27, FABP7P1, CACNA1F, SPINK1, RP11-384C12.1, FAAP24, RPL23AP66, EBF4, MAGED4B, ZNF204P, DHRS4L1, PDCL3P4, CEACAM19, ZG16, RP5-892G5.2, DNAJC8P1, AC226119.4, RP11-560B16.5, COL4A5, AIMP1P1, CCDC85A, AC013268.3, ZNF761, CLDN18,
HNRNPA1P64, VN1R51P, ENTREP2, FLRT3, RCBTB1, FAM9A, BNIP3P19, ERP44, COL4A6, RGPD6, BRICD5, RP11-241K18.2, MIS12, ZNF616, B4GALT6, TMEM31, ZIK1, AFP, DDX53, TRIM48, FO538757.1, PGF, RPRM, AK4, ZSCAN12P1,
ZNF177, MOSPD1, PKDCC, GOLGA6L4, RP11-7G12.1, SIAH3, RAB17, OR8Q1P, ZNF165, HSFX2, OTX2, NDUFA3P4, SUDS3P1, ARX, USP29, ATP2A2, RP1-290I10.2, CWC25, PHF8, GGTLC3, CAPRIN2, NUCB1, RP11-72M10.4, ZNF847P, MRPL57P3,
RP11-223J15.2, SPINT1, ZNF223, CTD-2503O16.1, NAP1L4P1, RP11-810D13.1, RP11-57C19.6, RP11-882I15.1, TRNP1, SSXP10, RFPL3S, HNRNPCP8, RP11-386G11.11, RAB15, KCND1, PRPF39, LAMA1, GSTA8P, MAGED1, SMARCA1, SLC25A36, UBE2D3P3, RP11-417L14.1, TCHHL1, DUSP13B,
H2AP, IHH, HS6ST2, MST1, CRX, RP13-608F4.5, CCR8, TOP3B, FYRD1, MYRFL, GCNT1P5, RP11-564C24.1, DNAJC3, CTAGE16P, MYL5, MROH7, RP11-89K10.2, DOCK3, CH17-248H7.2, PRDX4, FLRT2, ZNF821, RP11-680E19.2, HOOK3, ZNF160,
CPT1B, GPC3, ZNF682, C20orf202, OR2S2, MOXD2P, RP11-678G14.6, WASH6P, BATF3, JADE3, AC007312.3, OCLN, PWWP3B, CASK, FGB, SH3RF2, LMBR1L, BCORL1, RP11-927P21.8, RP3-407E4.2, RP11-109L13.1, CIBAR2, OR5D3, NUCB2, RP11-34P13.16,
MERTK, AC063976.2, PDIA5, RP11-253I19.4, RP5-891H21.1, ZMYM3, THAP12P6, PRSS37, RP11-681L4.2, RPL21P54, RP11-25C15.1, RP11-560L11.1, GPR82, RP11-1281K21.3, ICE2P2, RP5-1158E12.2, FAM166AP6, AC006335.11, AC078899.3, RP11-68D16.2, HMGB3P31, KB-1562D12.3, SETP16, OR2B4P, DDIT3,
STRCP1, OR7G2, LINC02914, VN1R6P, RP11-430K21.2, RP11-420H19.1, LRRC34P1, TRAV11, RP6-60B16.1, RP11-98D18.7, RP11-313H3.1, OR5AR1, OR5D2P, RP11-530I17.2, RP11-1003J3.1, TAS2R2, MRPL42P2, CDX4, RPL21P4, LARP1BP3, RP11-60C6.6, TRAV4, KRTAP19-7, DEFB125, KRTAP25-1,
STATH, RP11-55C6.1, RP11-454P7.1, SPANXN2, PTPRM, ARF1P1, RP4-667H12.4, OR4A2P, UBE2Q2, OR5D13, NR1H5P, RP1-172N19.4, BX682235.1, OR10AK1P, RP4-717M23.2, REG1CP, RP11-758I14.2, GNPATP, ZNF734P, OR5AP2, RRM2P4, RPL32P14, TSEN2P1, ZNF92P2, RP1-142F18.2
